Organism: Mus musculus
Source: miEAA, miRWalk GO mature

microRNAs (5):
- mmu-miR-30b-5p
- mmu-miR-19b-3p
- mmu-miR-155-5p
- mmu-miR-181b-5p
- mmu-miR-149-5p

microRNA set: GO0080111 dna demethylation
